# von Willebrand Disease, Type 2

Organism: Homo sapiens
Source: DisGeNET, all sources
Class: Disease or Syndrome

Score 0.3 or more (1):
VWF

Score below 0.1, mostly text-mined (5):
F8, COX8A, SPRR2A, CLEC4M, STXBP5

UMLS: C1264040
